Phenotype: Episodic hemolytic anemia
Species: Homo sapiens
Database: Human Phenotype Ontology gene annotations
Description: A form of hemolytic anemia that occurs in repeated episodes.
Identifier: HP:0004802
Synonyms: Episodic hemolysis; Episodic hemolytic anaemia
Parent terms: is a Hemolytic anemia

Genes with this phenotype in their diseases (3):
- ABCB6 (ATP binding cassette subfamily B member 6 (LAN blood group)): Familial pseudohyperkalemia (ORPHA:90044, very rare)
- ABCG8 (ATP binding cassette subfamily G member 8): sitosterolemia 1 (OMIM:210250)
- SLC19A1 (solute carrier family 19 member 1): megaloblastic anemia, folate-responsive (OMIM:601775, 1/1)
